Cell type: Lymphocyte, Peripheral blood
Species: Homo sapiens
Database: CellMarker 2.0
Cell Ontology: CL:0000542
Papers: Human lymphocyte subpopulations defined by double surface markers. The Journal of laboratory and clinical medicine 1978 (PMID 304082) | Defective glycosylation and multisystem abnormalities characterize the primary immunodeficiency XMEN disease. The Journal of clinical investigation 2019 (PMID 31714901) | Characterization and generation of human definitive multipotent hematopoietic stem/progenitor cells. Cell discovery 2020 (PMID 33298886)
Tissue: Peripheral blood
Condition: normal

Marker genes (4):
- LTB (lymphotoxin beta): experiment (PMID 33298886)
- MME (membrane metalloendopeptidase): reported as CD10; experiment (PMID 33298886)
- PTPRC (protein tyrosine phosphatase receptor type C): reported as CD45; experiment (PMID 31714901)
- SIG: experiment (PMID 304082)
